Organism: Drosophila melanogaster
Source: Alliance of Genome Resources curated wild-type expression

Genes expressed here (1):
- VGlut (Vesicular glutamate transporter): (adult stage, in situ reporter) PMID:21573163

Structure: medulla intrinsic amacrine neuron vGlutMi Amnew1
Medulla intrinsic neuron that forms arborizations in medulla layers M5 to M7 and whose cell body is in the posterior part of the medulla. It is a glutamatergic neuron (Raghu and Borst, 2011).
Identifier: FBbt:00110093
Synonyms: medullary intrinsic amacrine neuron vGlutMi Amnew1; vGlutMi Amnew1
Parent terms: is a medulla intrinsic columnar neuron; is a adult glutamatergic neuron
